GO term: oxygen transport
Species: Bos taurus
Database: Gene Ontology annotations
Description: The directed movement of oxygen (O2) into, out of or within a cell, or between cells, by means of some agent such as a transporter or pore.
Identifier: GO:0015671
Parent terms: is a gas transport
Aspect: biological process
Evidence codes: IBA biological aspect of ancestor; IEA electronic annotation

Genes annotated directly (1):
- NGB (neuroglobin): involved in, IBA

Genes annotated directly: involved in, IEA (4):
- CYGB (cytoglobin)
- HBA1 (hemoglobin, alpha 1)
- HBQ1 (hemoglobin, theta 1)
- LOC528470 (hemoglobin subunit beta-like)

Genes annotated directly: involved in, IEA; IBA (11):
- E1BAP8
- HBA (hemoglobin, alpha 2)
- HBB (hemoglobin, beta)
- HBE1 (hemoglobin, epsilon 1)
- HBE2 (globin, beta, epsilon 2)
- HBE4 (hemoglobin, beta, epsilon 4)
- HBG (hemoglobin, gamma)
- HBM (hemoglobin subunit mu)
- HBZ (hemoglobin subunit zeta)
- LOC107131172 (hemoglobin fetal subunit beta-like)
- MB (myoglobin)
